# social behavior

Organism: Mus musculus
Source: miEAA, miRPathDB GO Biological process mature

microRNAs (1):
mmu-miR-16-5p
